COPII receptor activity
Aspergillus nidulans FGSC A4, Gene Ontology annotations

Binding specifically to a substance (cargo) to deliver it to a COPII transport vesicle. Cargo receptors span a membrane (either the plasma membrane or a vesicle membrane), binding simultaneously to cargo molecules and coat adaptors, to efficiently recruit soluble proteins to nascent vesicles.

Identifier: GO:0097020
Parent terms: is a cargo receptor activity
Aspect: molecular function
Evidence codes: IBA biological aspect of ancestor; IEA electronic annotation

Genes annotated directly (2):
- ANIA_00131 (nucleobindin SSP120): enables, IEA
- ANIA_05788 (uncharacterized protein): enables, IBA; IEA
